# histone H4K20 monomethyltransferase activity

Organism: Sus scrofa
Source: Gene Ontology annotations
Aspect: molecular function
Evidence codes: IEA electronic annotation

Catalysis of the reaction: L-lysyl20-[histone H4] + S-adenosyl-L-methionine = H+ + N6-methyl-L-lysyl20-[histone H4] + S-adenosyl-L-homocysteine. This reaction is the addition of a methyl group to the unmethylated lysine residue at position 20 of histone H4, producing histone H4K20me.

Genes annotated directly: enables, IEA (4):
KMT5A, KMT5B, KMT5C, PRDM6

Identifier: GO:0140944
Synonyms: histone H4K20 monomethylation; histone lysine N-monomethyltransferase activity (H4-K20 specific)
Parent terms: is a histone H4K20 methyltransferase activity
